# RcsC-related iModulon

Organism: Escherichia coli K-12 MG1655
Source: iModulonDB, dataset precise815
Method: independent component analysis of an RNA expression compendium
Expression variance explained: 0.41%

Member genes:
- ivy (b0220): periplasmic chaperone, inhibitor of vertebrate C-type lysozyme [Post-translational modification, protein turnover,and chaperones]
- yaiY (b0379): inner membrane protein [Function unknown]
- yajI (b0412): putative lipoprotein YajI [Cell wall/membrane/envelope biogenesis]
- lon (b0439): Lon protease [Post-translational modification, protein turnover,and chaperones]
- ybdR (b0608): putative Zn(2(+))-dependent alcohol dehydrogenase YbdR [Amino acid transport and metabolism]
- ybgS (b0753): PF13985 family protein YbgS [Function unknown]
- ycfJ (b1110): PF05433 family protein YcfJ [Function unknown]
- ymgD (b1171): PF16456 family protein YmgD [Function unknown]
- ymgG (b1172): PF13488 family protein YmgG [Function unknown]
- osmB (b1283): osmotically-inducible lipoprotein OsmB [Cell wall/membrane/envelope biogenesis]
- hslJ (b1379): lipoprotein implicated in Novobiocin resistance [Post-translational modification, protein turnover,and chaperones]
- ydcF (b1414): DUF218 domain-containing protein YdcF [Function unknown]
- bdm (b1481): biofilm-dependent modulation protein [Function unknown]
- ydeI (b1536): BOF family protein YdeI [Function unknown]
- ydeJ (b1537): conserved protein YdeJ [Function unknown]
- mliC (b1639): inhibitor of c-type lysozyme, putative lipoprotein [Function unknown]
- spy (b1743): ATP-independent periplasmic chaperone [Cell motility]
- rcsA (b1951): DNA-binding transcriptional activator RcsA [Transcription]
- yegS (b2086): lipid kinase [Nucleotide transport and metabolism]
- yfdC (b2347): inner membrane protein YfdC [Inorganic ion transport and metabolism]
- ypeC (b2390): DUF2502 domain-containing protein YpeC [Function unknown]
- ypfG (b2466): DUF1176 domain-containing protein YpfG [Function unknown]
- ygaC (b2671): protein YgaC [Function unknown]
- ascB (b2716): 6-phospho-beta-glucosidase AscB [Carbohydrate transport and metabolism]
- iap (b2753): alkaline phosphatase isozyme conversion protein [Function unknown]
- ygdI (b2809): DUF903 domain-containing lipoprotein YgdI [Cell wall/membrane/envelope biogenesis]
- ygdR (b2833): DUF903 domain-containing lipoprotein YgdR [Function unknown]
- ygfI (b2921): putative LysR-type DNA-binding transcriptional regulator YgfI [Transcription]
- yggE (b2922): uncharacterized protein YggE [Function unknown]
- loiP (b2936): metalloprotease LoiP [Post-translational modification, protein turnover,and chaperones]
- galP (b2943): galactose:H(+) symporter [Amino acid transport and metabolism]
- ygiM (b3055): putative signal transduction protein (SH3 domain) [Signal transduction mechanisms]
- yhbO (b3153): protein/nucleic acid deglycase 2 [Function unknown]
- yiaD (b3552): PF13488 family lipoprotein YiaD [Cell wall/membrane/envelope biogenesis]
- ysaB (b4553): putative lipoprotein YsaB [Function unknown]
- yjbE (b4026): uncharacterized protein YjbE
- yjdP (b4487): protein YjdP
- treR (b4241): DNA-binding transcriptional repressor TreR [Transcription]
- osmY (b4376): periplasmic chaperone OsmY [Function unknown]
- ytjA (b4568): DUF1328 domain-containing protein YtjA [Function unknown]

Category: Membrane Homeostasis
